Gene list: HP_ANGER
Species: Homo sapiens
Database: MSigDB 2026.2.Hs, Human Phenotype Ontology
Description: Anger. A state of excessive negative emotional reactivity characterized by strong feelings of hostility or antagonism typically in response to perceived provocation. It is often accompanied by physiological arousal (e.g., increased heart rate, muscle tension, or activation of the sympathetic nervous system) and expressions of blame, perceived injustice, or judgment. The experience of anger may be directed outwardly toward individuals, groups, objects, or abstract entities, or inwardly toward oneself. [PMID:1521100, PMID:31809773]
Exact source: HP:0031473

Members (8):
HTT KDM6B MECP2 MSL2 NOTCH3 SGSM3 SLC2A3 ZFX
